shp2
Homo sapiens, Harmonizome dataset Phosphosite Textmining Biological Term Annotations

Set type: biological term
Association: protein-biological term associations by occurrence of biological term in abstracts of publications describing phosphosite on protein
Measurement: association by text-mining

Genes (63):
- UNC5C (unc-5 netrin receptor C)
- FLT3 (fms related receptor tyrosine kinase 3)
- SPRED1 (sprouty related EVH1 domain containing 1)
- STAT1 (signal transducer and activator of transcription 1)
- PTPN11 (protein tyrosine phosphatase non-receptor type 11)
- PTK2 (protein tyrosine kinase 2)
- STAT5A (signal transducer and activator of transcription 5A)
- BCAR1 (BCAR1 scaffold protein, Cas family member)
- GSK3B (glycogen synthase kinase 3 beta)
- SHC1 (SHC adaptor protein 1)
- MAP3K5 (mitogen-activated protein kinase kinase kinase 5)
- RET (ret proto-oncogene)
- FRS2 (fibroblast growth factor receptor substrate 2)
- CSF1R (colony stimulating factor 1 receptor)
- LYN (LYN proto-oncogene, Src family tyrosine kinase)
- JUN (Jun proto-oncogene, AP-1 transcription factor subunit)
- IGF1R (insulin like growth factor 1 receptor)
- MAPK3 (mitogen-activated protein kinase 3)
- MAPK9 (mitogen-activated protein kinase 9)
- GRB2 (growth factor receptor bound protein 2)
- JAK2 (Janus kinase 2)
- TEK (TEK receptor tyrosine kinase)
- GAB2 (GRB2 associated binding protein 2)
- NFKBIA (NFKB inhibitor alpha)
- SRC (SRC proto-oncogene, non-receptor tyrosine kinase)
- LIME1 (Lck interacting transmembrane adaptor 1)
- ROCK2 (Rho associated coiled-coil containing protein kinase 2)
- FGFR3 (fibroblast growth factor receptor 3)
- EIF2AK2 (eukaryotic translation initiation factor 2 alpha kinase 2)
- AKT1 (AKT serine/threonine kinase 1)
- PXN (paxillin)
- PTEN (phosphatase and tensin homolog)
- SPRY2 (sprouty RTK signaling antagonist 2)
- RPS6KB1 (ribosomal protein S6 kinase B1)
- GAB1 (GRB2 associated binding protein 1)
- NTRK1 (neurotrophic receptor tyrosine kinase 1)
- BCR (BCR activator of RhoGEF and GTPase)
- MAPK7 (mitogen-activated protein kinase 7)
- MET (MET proto-oncogene, receptor tyrosine kinase)
- EGFR (epidermal growth factor receptor)
- GAREM1 (GRB2 associated regulator of MAPK1 subtype 1)
- PDGFRB (platelet derived growth factor receptor beta)
- SIT1 (signaling threshold regulating transmembrane adaptor 1)
- CREB1 (cAMP responsive element binding protein 1)
- CDC73 (cell division cycle 73)
- FYN (FYN proto-oncogene, Src family tyrosine kinase)
- DCC (DCC netrin 1 receptor)
- NTRK2 (neurotrophic receptor tyrosine kinase 2)
- IKBKB (inhibitor of nuclear factor kappa B kinase subunit beta)
- LRP1 (LDL receptor related protein 1)
- IL22RA1 (interleukin 22 receptor subunit alpha 1)
- RELA (RELA proto-oncogene, NF-kB subunit)
- ITGB4 (integrin subunit beta 4)
- MAPK14 (mitogen-activated protein kinase 14)
- IRS1 (insulin receptor substrate 1)
- IL6ST (interleukin 6 cytokine family signal transducer)
- MAPK8 (mitogen-activated protein kinase 8)
- PTK2B (protein tyrosine kinase 2 beta)
- EPOR (erythropoietin receptor)
- STAT3 (signal transducer and activator of transcription 3)
- PECAM1 (platelet and endothelial cell adhesion molecule 1)
- MAPK1 (mitogen-activated protein kinase 1)
- PLCG1 (phospholipase C gamma 1)
